Otitis Media
Homo sapiens, DisGeNET, all sources

UMLS: C0029882
Class: Disease or Syndrome

Score 0.3 or more (3):
- TNF (tumor necrosis factor)
- A2ML1 (alpha-2-macroglobulin like 1)
- RSPH4A (radial spoke head component 4A)

Score 0.1 to 0.3 (74):
IL6, MUC5AC, IL1B, IL10, FBXO11, MUC4, RPL38, TGIF1, BPIFA1, SH3PXD2B, BTC, CAT, CTSB, CTSK, CTSL, DNAH5, E2F4, EYA4, MECOM, FGFR1, IDUA, IL1A, LMNA, MUC1, NAGLU,
NF2, NOS2, ENPP1, PHEX, SCN2B, TBX1, TP73, SCGB1A1, CBY1, SALL4, EDARADD, CXCR4, BTK, CD3D, CD3E, CD247, CLCN7, CYBA, CYBB, FGFR3, IKBKB, IL2RG, IL7R, NBN, NCF2,
NCF4, PNP, PTPRC, RAG1, RAG2, RPGR, SLC2A1, WAS, ALMS1, TNFSF11, TCIRG1, TLK2, NIPBL, SNX10, CCDC47, PRX, NSD1, DCLRE1C, CYBC1, RNF168, CCDC39, DNAAF3, STX17-AS1, NCF1

Score below 0.1, mostly text-mined (98):
- MBL2 (mannose binding lectin 2)
- TLR2 (toll like receptor 2)
- TLR4 (toll like receptor 4)
- CD14 (CD14 molecule)
- STS (steroid sulfatase)
- CASP3 (caspase 3)
- DEFB4A (defensin beta 4A)
- DUSP1 (dual specificity phosphatase 1)
- MPO (myeloperoxidase)
- DHRS2 (dehydrogenase/reductase 2)
- PYCARD (PYD and CARD domain containing)
- MBL3P (mannose-binding lectin family member 3, pseudogene)
- TLR9 (toll like receptor 9)
- MCPH1 (microcephalin 1)
- COPD (Pulmonary disease, chronic obstructive, severe early-onset)
- MUC5B (mucin 5B, oligomeric mucus/gel-forming)
- DEFB4B (defensin beta 4B)
- ABO (ABO, alpha 1-3-N-acetylgalactosaminyltransferase and alpha 1-3-galactosyltransferase)
- JAG1 (jagged canonical Notch ligand 1)
- AKT1 (AKT serine/threonine kinase 1)
- AQP8 (aquaporin 8)
- AQP1 (aquaporin 1 (Colton blood group))
- BPI (bactericidal permeability increasing protein)
- C7 (complement C7)
- VPS51 (VPS51 subunit of GARP complex)
- CASP1 (caspase 1)
- CASP9 (caspase 9)
- CD44 (CD44 molecule (IN blood group))
- COL2A1 (collagen type II alpha 1 chain)
- CRYGC (crystallin gamma C)
- ATN1 (atrophin 1)
- ELANE (elastase, neutrophil expressed)
- FUT2 (fucosyltransferase 2 (H blood group))
- IFNG (interferon gamma)
- IL2 (interleukin 2)
- IL5 (interleukin 5)
- IL6R (interleukin 6 receptor)
- CXCL8 (C-X-C motif chemokine ligand 8)
- ITGA5 (integrin subunit alpha 5)
- ITGAL (integrin subunit alpha L)
- ITGAM (integrin subunit alpha M)
- ITGB2 (integrin subunit beta 2)
- KRT5 (keratin 5)
- LIMK1 (LIM domain kinase 1)
- CD46 (CD46 molecule)
- MEFV (MEFV innate immunity regulator, pyrin)
- MIF (macrophage migration inhibitory factor)
- MMP2 (matrix metallopeptidase 2)
- MMP8 (matrix metallopeptidase 8)
- MMP9 (matrix metallopeptidase 9)
- MUC2 (mucin 2, oligomeric mucus/gel-forming)
- NT5E (5'-nucleotidase ecto)
- OPHN1 (oligophrenin 1)
- SERPINE1 (serpin family E member 1)
- PAK1 (p21 (RAC1) activated kinase 1)
- PAX9 (paired box 9)
- PIK3CA (phosphatidylinositol-4,5-bisphosphate 3-kinase catalytic subunit alpha)
- PIK3CB (phosphatidylinositol-4,5-bisphosphate 3-kinase catalytic subunit beta)
- PIK3CD (phosphatidylinositol-4,5-bisphosphate 3-kinase catalytic subunit delta)
- PIK3CG (phosphatidylinositol-4,5-bisphosphate 3-kinase catalytic subunit gamma)
- PIP (prolactin induced protein)
- PTEN (phosphatase and tensin homolog)
- RAC1 (Rac family small GTPase 1)
- S100A1 (S100 calcium binding protein A1)
- S100A8 (S100 calcium binding protein A8)
- S100A9 (S100 calcium binding protein A9)
- S100A12 (S100 calcium binding protein A12)
- S100B (S100 calcium binding protein B)
- CCL2 (C-C motif chemokine ligand 2)
- CCL3 (C-C motif chemokine ligand 3)
- SLC11A1 (solute carrier family 11 member 1)
- TLR5 (toll like receptor 5)
- VEGFA (vascular endothelial growth factor A)
- KAT5 (lysine acetyltransferase 5)
- SMC2 (structural maintenance of chromosomes 2)
- ADAMTS13 (ADAM metallopeptidase with thrombospondin type 1 motif 13)
- NISCH (nischarin)
- FLVCR1 (FLVCR choline and heme transporter 1)
- PACC1 (proton activated chloride channel 1)
- PPP2R2D (protein phosphatase 2 regulatory subunit Bdelta)
- POLE4 (DNA polymerase epsilon 4, accessory subunit)
- CFAP97 (cilia and flagella associated protein 97)
- POLD4 (DNA polymerase delta 4, accessory subunit)
- PORCN (porcupine O-acyltransferase)
- GALNT14 (polypeptide N-acetylgalactosaminyltransferase 14)
- METTL8 (methyltransferase 8, tRNA N3-cytidine)
- ITFG1 (integrin alpha FG-GAP repeat containing 1)
- SLC25A21 (solute carrier family 25 member 21)
- CRYGEP (crystallin gamma E, pseudogene)
- TIPRL (TOR signaling pathway regulator)
- MIR146A (microRNA 146a)
- CAPN14 (calpain 14)
- MIR146B (microRNA 146b)
- SFTPA1 (surfactant protein A1)
- CCR2 (C-C motif chemokine receptor 2)
- SFTPA2 (surfactant protein A2)
- TRAP
- H3P5 (H3 histone pseudogene 5)
